Organism: Rattus norvegicus
Source: Rat Genome Database disease ontology annotations
Evidence codes: IEP expression pattern; IMP mutant phenotype; ISO sequence orthology

Genes annotated directly (17):
- Adora1 (adenosine A1 receptor): ISO from GAD PMID:15118671
- Adora2a (adenosine A2a receptor): ISO from CTD PMID:12825092
- Adra2a (adrenoceptor alpha 2A): ISO from CTD PMID:14656453
- Atad3a (ATPase family, AAA domain containing 3A): ISO from ClinVar PMID:25741868
- Cckbr (cholecystokinin B receptor): ISO PMID:15354400; ISO from CTD PMID:8878350
- Comt (catechol-O-methyltransferase): ISO from ClinVar PMID:25741868
- Crh (corticotropin releasing hormone): ISO PMID:14675801
- Htr1a (5-hydroxytryptamine receptor 1A): IMP PMID:21421022; ISO PMID:20817074
- Ins2 (insulin 2): ISO from CTD PMID:12073167
- Manea (mannosidase, endo-alpha): susceptibility, ISO PMID:24473444
- Maoa (monoamine oxidase A): ISO PMID:15670397
- Mbl2 (mannose binding lectin 2): susceptibility, ISO PMID:24856568
- Nps (neuropeptide S): ISO PMID:20705147
- Npsr1 (neuropeptide S receptor 1): ISO PMID:20705147
- Slc20a2 (solute carrier family 20 member 2): ISO from ClinVar PMID:25741868
- Slc25a42 (solute carrier family 25, member 42): ISO from ClinVar PMID:25741868
- Tph2 (tryptophan hydroxylase 2): IEP PMID:22511363 | susceptibility, ISO PMID:17123728

Disease: panic disorder
An anxiety disorder that is characterized by unexpected and repeated episodes of intense fear accompanied by physical symptoms that may include chest pain, heart palpitations, shortness of breath, dizziness, or abdominal distress.
Identifier: DOID:594
Synonyms: panic anxiety syndrome; Panic Attack; Panic Attacks; Panic Disorders
Parent terms: is a anxiety disorder
